Organism: Homo sapiens
Source: Harmonizome dataset HMDB Metabolites of Enzymes
Set type: metabolite
Association: protein-metabolite associations by manual literature curation
Measurement: association by literature curation

Genes (34):
APOA1, APOA4, APOA5, APOB, APOC3, APOE, CD36, CEL, CES1, CETP, CPT1A, CPT1B, CPT2, DGAT1, DGAT2, LIPA, LIPC, LIPE, LIPF, LIPG, LPL, MGLL, MOGAT1, MOGAT2, MOGAT3,
MTTP, P4HB, PLB1, PNLIP, PNLIPRP1, PNLIPRP2, PNPLA3, PNPLA4, SLC27A1

Gene list: TG(24:0/22:1(13Z)/22:4(7Z,10Z,13Z,16Z))
Link: http://www.hmdb.ca/metabolites/HMDB47332
